Limnocottus pallidus: curated Gene Ontology annotations
Source: UniProt-GOA
Evidence codes: ISS sequence or structural similarity

membrane (cellular component, GO:0016020)
- rho (Rhodopsin): located in, ISS

photoreceptor disc membrane (cellular component, GO:0097381)
- rho: located in, ISS

plasma membrane (cellular component, GO:0005886)
- rho: located in, ISS

11-cis retinal binding (molecular function, GO:0005502)
- rho: enables, ISS

G protein-coupled photoreceptor activity (molecular function, GO:0008020)
- rho: enables, ISS

G protein-coupled opsin signaling pathway (biological process, GO:0016056)
- rho: involved in, ISS

absorption of visible light (biological process, GO:0016038)
- rho: involved in, ISS

transducin-mediated opsin signaling pathway (biological process, GO:0141190)
- rho: involved in, ISS
